Phenotype: decreased concentration of M-factor in growth medium
Species: Schizosaccharomyces pombe
Database: PomBase single-locus phenotype annotations
Description: A phenotype in which the concentration of M-factor, the mating pheromone produced by mating type minus cells, released into the growth medium is lower than normal.
Identifier: FYPO:0000821
Synonyms: decreased level of M-factor in growth medium; reduced concentration of M-factor in growth medium
Parent terms: is a decreased concentration of pheromone in growth medium

Genes whose perturbation gives this phenotype (2):
- ste11 (DNA-binding transcription factor Ste11): aff1-312 (unknown, Not assayed or wild type, microscopy) PMID:1934121
- mam1 (M-factor transmembrane transporter Mam1): mam1-A221 (disruption, Null, cell growth assay) PMID:7900424; mam1-A221 (disruption, Null, Western blot assay) PMID:16288715
